Gene list: GOBP_AUTOCRINE_SIGNALING
Species: Homo sapiens
Database: MSigDB 2026.2.Hs, GO biological process
Description: autocrine signaling
Exact source: GO:0035425

Members (10):
- S100A8 (S100 calcium binding protein A8)
- CX3CR1 (C-X3-C motif chemokine receptor 1)
- CD68 (CD68 molecule)
- IL6ST (interleukin 6 cytokine family signal transducer)
- HILPDA (hypoxia inducible lipid droplet associated)
- FZD1 (frizzled class receptor 1)
- IL6 (interleukin 6)
- IL6R (interleukin 6 receptor)
- S100A9 (S100 calcium binding protein A9)
- CX3CL1 (C-X3-C motif chemokine ligand 1)
